tRNA import into mitochondrion
Sus scrofa, Gene Ontology annotations

The process in which a tRNA is transported from the cytosol into the mitochondrial matrix.

Identifier: GO:0016031
Synonyms: cytoplasmic tRNA import into mitochondria; cytoplasmic tRNA transport into mitochondrion; cytoplasmic tRNA, mitochondrial import
Parent terms: is a RNA import into mitochondrion; is a tRNA transport
Aspect: biological process
Evidence codes: IBA biological aspect of ancestor

Genes annotated directly (2):
- TOMM20L (translocase of outer mitochondrial membrane 20 like): involved in, IBA
- TOMM20 (translocase of outer mitochondrial membrane 20): involved in, IBA
